Organism: Xenopus laevis
Source: Gene Ontology annotations
Aspect: molecular function
Evidence codes: IEA electronic annotation

Genes annotated directly (1):
- aspa.L: enables, IEA

GO term: aspartoacylase activity
Catalysis of the reaction: N-acyl-L-aspartate + H2O = a fatty acid anion + L-aspartate.
Identifier: GO:0019807
Parent terms: is a hydrolase activity, acting on carbon-nitrogen (but not peptide) bonds, in linear amides
